succinyl-CoA metabolic process
Saccharomyces cerevisiae S288C, Gene Ontology annotations

The chemical reactions and pathways involving succinyl-CoA, a compound composed of the monovalent acyl group 3-carboxypropanoyl, derived from succinic acid by loss of one OH group, linked to coenzyme A.

Identifier: GO:0006104
Synonyms: succinyl-CoA metabolism
Parent terms: is a acyl-CoA metabolic process
Child terms with annotated genes: succinyl-CoA catabolic process (2)
Aspect: biological process
Evidence codes: IBA biological aspect of ancestor; IDA direct assay

Genes annotated directly (2):
- LSC1 (succinate--CoA ligase (GDP-forming) subunit alpha): involved in, IDA PMID:9874242
- LSC2 (succinate--CoA ligase (GDP-forming) subunit beta): involved in, IDA PMID:9874242; IBA
